# Hyperphagia

Organism: Homo sapiens
Source: Comparative Toxicogenomics Database

Marker or mechanism genes (5):
- HCRT (hypocretin neuropeptide precursor): PMID 27071101
- LEP (leptin): PMID 12177191, 25086370, 26186301, 27071101
- LEPR (leptin receptor): PMID 15093691, 17229951, 3519326
- MC4R (melanocortin 4 receptor): PMID 23251400
- NTRK2 (neurotrophic receptor tyrosine kinase 2): PMID 15494731

Therapeutic target genes (2):
- LEP (leptin): PMID 12177191, 25086370, 26186301, 27071101
- VGF (VGF nerve growth factor inducible): PMID 12177191

Identifier: MESH:D006963
